GO term: calcineurin-mediated signaling
Species: Candidozyma auris
Database: Gene Ontology annotations
Description: Any intracellular signal transduction in which the signal is passed on within the cell by activation of a transcription factor as a consequence of dephosphorylation by Ca(2+)-activated calcineurin. The process begins with calcium-dependent activation of the phosphatase calcineurin. Calcineurin is a calcium- and calmodulin-dependent serine/threonine protein phosphatase with a conserved function in eukaryotic species from yeast to humans. In yeast and fungi, calcineurin regulates stress signaling and cell cycle, and sporulation and virulence in pathogenic fungi. In metazoans, calcineurin is involved in cell commitment, organogenesis and organ development and immune function of T-lymphocytes. By a conserved mechanism, calcineurin phosphatase activates fungal Crz1 and mammalian NFATc by dephosphorylation and translocation of these transcription factors to the nucleus to regulate gene expression.
Identifier: GO:0097720
Synonyms: calcineurin-mediated signalling
Parent terms: is a calcium-mediated signaling
Aspect: biological process
Evidence codes: IEA electronic annotation; IMP mutant phenotype

Genes annotated directly (3):
- B9J08_000473: acts upstream of or within, IEA
- CNA1: acts upstream of or within, IMP PMID:40720551; IEA
- CNB1 (calcineurin regulatory subunit B): acts upstream of or within, IMP PMID:40720551
